# ELECLAZINE

Organism: Homo sapiens
Source: Probes & Drugs

Targets (9):
- KCNH2 (potassium voltage-gated channel subfamily H member 2): cellular pActivity 5.23
- SCN10A (sodium voltage-gated channel alpha subunit 10): biochemical pActivity 5.28; cellular pActivity 5.82
- SCN1A (sodium voltage-gated channel alpha subunit 1): biochemical pActivity 4.74; cellular pActivity 5.47
- SCN2A (sodium voltage-gated channel alpha subunit 2): biochemical pActivity 4.61; cellular pActivity 5.0
- SCN3A (sodium voltage-gated channel alpha subunit 3): biochemical pActivity 5.13
- SCN4A (sodium voltage-gated channel alpha subunit 4): biochemical pActivity 5.18
- SCN5A (sodium voltage-gated channel alpha subunit 5): inhibitor; cellular pActivity 6.4
- SCN8A (sodium voltage-gated channel alpha subunit 8): biochemical pActivity 4.97
- SCN9A (sodium voltage-gated channel alpha subunit 9): biochemical pActivity 5.65; cellular pActivity 5.62
